Organism: Homo sapiens
Source: Rat Genome Database disease ontology annotations
Evidence codes: IAGP association of genotype and phenotype

Genes annotated directly (1):
- DOCK8 (dedicator of cytokinesis 8): IAGP from ClinVar; IAGP from OMIM; IAGP from ClinVar PMID:14722525; 7 more

Disease: hyper IgE recurrent infection syndrome 2
A hyper IgE syndrome that has material basis in homozygous or compound heterozygous mutation in the DOCK8 gene on chromosome 9p24.
Identifier: DOID:0080594
Synonyms: autosomal recessive hyper-IgE recurrent infection syndrome 2; autosomal recessive hyper-IgE syndrome 2 with recurrent infections; COMBINED IMMUNODEFICIENCY DUE TO DOCK8 DEFICIENCY; DOCK8 DEFICIENCY; DOCK8-RELATED CONDITION; HIES2
Parent terms: is a autosomal recessive disease; is a hyper IgE syndrome
